# abnormal cellular response to oxidative stress during vegetative growth

Organism: Schizosaccharomyces pombe
Source: PomBase single-locus phenotype annotations

A stress response phenotype in which a cellular response to oxidative stress is abnormal in the vegetative growth phase of the life cycle.

Genes whose perturbation gives this phenotype (4):
- pap1 (DNA-binding transcription factor, oxidative stress-responsive Pap1/Caf3): pap1delta (deletion, transcript expression level) PMID:18003976
- hsr1 (DNA-binding transcription factor Hsr1): hsr1delta (deletion, transcript expression level) PMID:18003976
- sty1 (mitogen-activated protein kinase Sty1): sty1delta (deletion, transcript expression level) PMID:18003976
- pmk1 (MAP kinase Pmk1): pmk1delta (deletion, transcript expression level) PMID:18003976

Further genes annotated to more specific terms (4):
cpc2, sin1, win1, wis4

Identifier: FYPO:0001340
Synonyms: abnormal oxidative stress response during vegetative growth
Parent terms: is a abnormal cellular response to oxidative stress; is a abnormal cellular response to stress during vegetative growth
Child terms with annotated genes: abnormal cellular response to hydrogen peroxide (3); delayed onset of increase in RNA level during cellular response to oxidative stress (4)
